Organism: Rattus norvegicus
Source: Alliance of Genome Resources disease annotations
Evidence codes: IEA electronic annotation

Associated genes (1):
- Slc4a11 (solute carrier family 4 member 11): implicated via orthology, IEA based on SLC4A11 (Hsa)

Disease: corneal dystrophy-perceptive deafness syndrome
A syndrome characterized by congenital corneal endothelial dystrophy and progressive, postlingual sensorineural hearing loss that has material basis in homozygous or compound heterozygous mutation in the SLC4A11 gene on chromosome 20p13.
Identifier: DOID:0111620
Synonyms: CDPD; CDPD1; congenital corneal dystrophy, progressive sensorineural deafness; Corneal Dystrophy and Perceptive Deafness; corneal dystrophy and sensorineural deafness; corneal dystrophy with progressive deafness
Parent terms: is a autosomal recessive disease; is a sensorineural hearing loss; is a syndrome; is a corneal dystrophy
